Gene-disease associations from all sources, text mining included, DisGeNET
Organism: Homo sapiens

Tooth eruption disorder: TNFSF11
Toothache: NPY1R, IL1B, MC1R, TRPM8
Torsade de Pointes, CTCAE: TANGO2
Torsion of ovary: ALB, CRP, CYP17A1, FSHR
Torticollis, Intermittent: DRD5
Torticollis, Psychogenic: DRD5
Torticollis, familial: TOR1A
Tortuosity of conjunctival vessels: FUCA1, MANBA, ANO10
Tortuous carotid artery: ATP7A
Tortuous cerebral arteries: APP, TBCK
Torus palatinus: LRP5, SHH
Total Anomalous Pulmonary Venous Return 1: ANKRD1, MYRF, TMEM258
Total Hexosaminidase Deficiency: HEXB
Total Respiratory System Resistance: ROR2
Total body pain syndrome: ABCB6
Total intestinal aganglionosis: EDNRB, RET
Total ophthalmoplegia: MYH2, RYR1
Totally absent pericardium: GATA6
Townes syndrome: SALL1, DACT1, EYA1, TBX5
Townes-Brocks-Branchiootorenal-Like Syndrome: SALL1
Toxic diffuse goiter: TSHR, TPO
Toxic effect of heavy metal: KDM3B
Toxic goiter: TSHR, HT, FNDC5
Toxic maculopathy: ABCA4
Toxic nodular goiter: TSHR, TGFB1, HT
Toxic thyroid adenoma: TSHR, GNAS, PRKAR1A
Toxicoderma: CCL17
Toxoplasmosis chorioretinitis: IFNG, IL2, IL6, IL10
Toxoplasmosis, Animal: CCL5
Toxoplasmosis, Central Nervous System: SLC3A2, LAT2, SLC7A5, LAT
Tracheal diverticulosis: TEF
Traction detachment of retina: CTNNB1, LRP5, NDP, FZD4
Transaldolase Deficiency: TALDO1
Transcobalamin I Deficiency: TCN1
Transcobalamin II deficiency: TCN2, CBLIF, MMUT, PPBP, TCN1
Transcortical sensory dysphasia: DHX9, HCL2
Transformed Non-Hodgkin Lymphoma: NCOR2
Transfusion associated graft versus host disease: DMD, BEST1, RN7SL263P
Transient Insomnia: ADORA2A, GABRB3, LMX1B, MEIS1
Transient Myeloproliferative Disorder of Down Syndrome: GATA1, CDK9
